Organism: Rattus norvegicus
Source: Gene Ontology annotations
Aspect: biological process
Evidence codes: IBA biological aspect of ancestor; IDA direct assay; IGI genetic interaction; IMP mutant phenotype; ISO sequence orthology; ISS sequence or structural similarity

Genes annotated directly (13):
- Ntsr1 (neurotensin receptor 1): involved in, IMP PMID:22211865
- Kl (Klotho): involved in, IMP PMID:20086041
- LOC134486712 (platelet glycoprotein 4-like): involved in, IMP PMID:22128087
- Nppa (natriuretic peptide A): involved in, IDA PMID:2136863; IBA
- Nppb (natriuretic peptide B): involved in, IDA PMID:21403100; IDA PMID:8289999; IBA
- Kdr (kinase insert domain receptor): involved in, IGI with RGD:731072 PMID:12052848
- Crh (corticotropin releasing hormone): involved in, IDA PMID:7477349
- Cd36 (CD36 molecule): involved in, IMP PMID:22128087
- Trpv1 (transient receptor potential cation channel, subfamily V, member 1): involved in, IDA PMID:16144988; IMP PMID:27335281
- Gpr37l1 (G protein-coupled receptor 37-like 1): involved in, ISS; ISO
- Adora1 (adenosine A1 receptor): involved in, IDA PMID:9597368
- Cd36l1 (CD36 molecule like 1): involved in, IMP PMID:22128087
- Tnf (tumor necrosis factor): involved in, IMP PMID:7875478

Genes annotated directly: acts upstream of or within, ISO (7):
Prcp, Ier3, Bbs4, Arhgap42, Nedd4l, Smtn, Kcnk6

Genes annotated directly: involved in, ISO (4):
Ahr Bmpr2 Tac1 Tac4

Further genes annotated to more specific terms (12):
- Adra1a (adrenoceptor alpha 1A)
- Adra1d (adrenoceptor alpha 1D)
- Adrb1 (adrenoceptor beta 1)
- Adrb2 (adrenoceptor beta 2)
- Adrb3 (adrenoceptor beta 3)
- Agt (angiotensinogen)
- Agtr2 (angiotensin II receptor, type 2)
- Calca (calcitonin-related polypeptide alpha)
- G6pd (glucose-6-phosphate dehydrogenase)
- Mas1 (MAS1 proto-oncogene, G protein-coupled receptor)
- Mrgprd (MAS related GPR family member D)
- Sod2 (superoxide dismutase 2)

GO term: negative regulation of systemic arterial blood pressure
The process that reduces the force with which blood travels through the systemic arterial circulatory system.
Identifier: GO:0003085
Parent terms: is a negative regulation of blood pressure; part of regulation of systemic arterial blood pressure
Child terms with annotated genes: baroreceptor response to increased systemic arterial blood pressure (3); norepinephrine-epinephrine-mediated vasodilation involved in regulation of systemic arterial blood pressure (3); angiotensin-mediated vasodilation involved in regulation of systemic arterial blood pressure (5); acetylcholine-mediated vasodilation involved in regulation of systemic arterial blood pressure (1)
